# pulp

Organism: Homo sapiens
Source: Harmonizome dataset GeneRIF Biological Term Annotations
Set type: biological term
Association: gene-biological term associations from literature-supported statements describing functions of genes
Measurement: association by literature curation

The soft, succulent part of a fruit usually composed of mesocarp. (BRENDA Tissue and Enzyme Source Ontology, BTO_0001142)

Genes (90):
ABCG2, ADAM28, ALPL, AOC3, ASPN, ATF1, BCL2, BMP2, CASP3, CCN3, CCR7, CD14, CDKN2A, CHEK1, CHEK2, CNR1, CREB1, CXCL10, CXCL12, CXCR3, CXCR4, DDIT3, DLL1, DMP1, DSPP,
EFNB1, EFNB2, F2R, F2RL1, FGF2, FHOD1, GJA1, HGF, HMOX1, HSPA5, HSPB1, IGF1, IGF1R, IL1A, KITLG, KLF4, LOXL2, MAOB, MAPK14, MATN4, MMP13, MTOR, MYC, NEWENTRY, NFE2L2,
NOD1, NOD2, NOS2, NOS3, NOTCH1, NOTCH3, OFD1, P2RX3, PDLIM7, PIN1, PLAT, PLAU, POU5F1, PTGFR, PTGS2, PTHLH, RGS5, RUNX2, SCN9A, SIRPA, SIRT1, SLC7A11, SMAD2, SMAD3, SOX2,
SP1, SP7, SPARC, STAT3, TGFB1, TGFB2, TGFBR1, TLR4, TMSB4X, TNF, TP53, TRPA1, TRPM8, TRPV1, VEGFA
